Disease: Enlargement of the wrists
Species: Homo sapiens
Database: DisGeNET, all sources
UMLS: C1838663
Class: Finding

Score 0.1 to 0.3 (8):
- CLCN5 (Cl-/H+ antiporter 5)
- CYP27B1 (cytochrome P450 family 27 subfamily B member 1)
- DMP1 (dentin matrix acidic phosphoprotein 1)
- ENPP1 (ectonucleotide pyrophosphatase/phosphodiesterase 1)
- VDR (vitamin D receptor)
- AIFM1 (apoptosis inducing factor mitochondria associated 1)
- CYP2R1 (cytochrome P450 family 2 subfamily R member 1)
- SLC34A3 (solute carrier family 34 member 3)
